Organism: Homo sapiens
Source: HGNC gene groups

Members (10):
- ALS2 (alsin Rho guanine nucleotide exchange factor ALS2)
- RIN3 (Ras and Rab interactor 3)
- RIN1 (Ras and Rab interactor 1)
- ALS2CL (ALS2 C-terminal like)
- RINL (Ras and Rab interactor like)
- GAPVD1 (GTPase activating protein and VPS9 domains 1)
- VPS9D1
- ANKRD27 (ankyrin repeat domain 27)
- RIN2 (Ras and Rab interactor 2)
- RABGEF1 (RAB guanine nucleotide exchange factor 1)

Gene group: VPS9 domain containing
Identifier: HGNC group 928
